Organism: Caenorhabditis elegans
Source: WormBase phenotype annotations

Genes whose perturbation gives this phenotype (10):
- che-1 (C2H2-type domain-containing protein;Transcription factor che-1): (allele) WB:WBVar00143696
- dig-1 (Mesocentin): (allele) WB:WBVar00091423
- fshr-1 (G-protein coupled receptors family 1 profile domain-containing protein): (RNAi) WBPaper00067603
- gcy-28 (Receptor-type guanylate cyclase gcy-28): (allele) WB:WBVar00251299; (allele) WB:WBVar00251814
- hlh-30 (Helix-loop-helix protein 30): (RNAi) WBPaper00067603
- K07E12.10: (allele) WB:WBVar00091423
- K07E12.11: (allele) WB:WBVar00091423
- nhr-49 (NR LBD domain-containing protein;Nuclear hormone receptor family member nhr-49): (RNAi) WBPaper00067603
- unc-13 (Phorbol ester/diacylglycerol-binding protein unc-13;Protein kinase C): (RNAi) WBPaper00067603
- unc-31 (Calcium-dependent secretion activator): (RNAi) WBPaper00067603

Further genes annotated to more specific terms (3):
- mec-1 (BPTI/Kunitz inhibitor domain-containing protein;CRE-MEC-1 protein;Papilin)
- mec-8 (RRM domain-containing protein)
- unc-86 (Transcription factor unc-86)

Phenotype: sensory system variant
Variations in the progression of a set of interacting or interdependent entities forming the sensory system over time from an initial condition to a later condition compared to control animals. The sensory system is involved in the perception of a stimuli, its conversion into a signal and the recognition and characterization of the resulting signal.
Identifier: WBPhenotype:0000652
Parent terms: is a nervous system physiology variant
Child terms with annotated genes: mechanosensory system variant (3)
